Gene list: ectopic expression antibody WBPhenotype:0001404
Species: Caenorhabditis elegans
Database: WormEnrichr library RNAi Phenotypes WormBase 2018
Set type: genes associated with a phenotype

Genes (18):
- asd-2 (K Homology domain-containing protein;RNA-binding protein asd-2)
- cct-4 (T-complex protein 1 subunit delta)
- cct-6 (T-complex protein 1 subunit zeta)
- ifg-1 (MIF4G domain-containing protein)
- mep-1 (MOG interacting and ectopic P-granules protein 1)
- mes-2 (Histone-lysine N-methyltransferase mes-2)
- met-1 (Histone-lysine N-methyltransferase)
- met-2 (Histone-lysine N-methyltransferase met-2)
- mex-3 (Growth-regulating factor;K Homology domain-containing protein)
- mex-5 (Zinc finger protein mex-5)
- mex-6 (Zinc finger protein mex-6)
- par-3 (PDZ domain-containing protein;Partitioning defective protein 3)
- pas-4 (Proteasome subunit alpha type-7)
- pbs-2 (Proteasome subunit beta)
- pha-4 (Defective pharyngeal development protein 4)
- rpn-8 (26S proteasome non-ATPase regulatory subunit 7)
- spn-4 (RRM domain-containing protein)
- wrm-1 (Armadillo repeat-containing protein wrm-1)
